Organism: Homo sapiens
Source: Gene Ontology annotations
Aspect: biological process
Evidence codes: IEA electronic annotation

Genes annotated directly: involved in, IEA (4):
ALOX5AP, LTC4S, MGST2, MTHFD1L

Further genes annotated to more specific terms (242):
ABCB11, ABCD1, ABCD2, ABCD3, ABHD1, ABHD2, ABHD3, ACACA, ACACB, ACLY, ACMSD, ACOT4, ACOT7, ACOT8, ACOX2, ACSBG1, ACSBG2, ACSF3, ACSL4, ACSM1, ACSM2A, ACSM2B, ACSM3, ACSM4, ACSM5,
ACSM6, ACSS1, ACSS2, AGXT, AGXT2, AKR1C3, AKR1C4, AKR1D1, ALDH18A1, ALDH1A1, ALDH1A2, ALDH1A3, ALOX12, ALOX12B, ALOX15, ALOX15B, ALOX5, ALOXE3, AMACR, AOX1, ASAH2, ASL, ASNS, ASPA, ASS1,
BAAT, BCAT1, BCAT2, BHMT, BHMT2, CAD, CAMP, CARNS1, CASP1, CBR1, CBR4, CBS, CD74, CPS1, CTH, CTHRC1, CYP1A1, CYP1A2, CYP27A1, CYP2C8, CYP2C9, CYP2D6, CYP2E1, CYP39A1, CYP3A4,
CYP46A1, CYP4A11, CYP4A22, CYP4F11, CYP7A1, CYP7B1, CYP8B1, DAGLB, DAO, DECR2, DEGS1, DHRS3, DHRS9, DPYD, EHHADH, ELOVL1, ELOVL2, ELOVL3, ELOVL4, ELOVL5, ELOVL6, ELOVL7, FADS1, FADS2, FADS2B,
FADS3, FASN, FOLH1, FOLH1B, GAD1, GAD2, GAMT, GATM, GGT1, GGT2P, GGT3P, GGT5, GGT6, GGT7, GGTA1, GGTLC1, GGTLC2, GGTLC3, GLS, GLUD1, GLUD2, GLUL, GNE, GOT1, GOT1L1,
GOT2, GPT2, GPX4, GSTM1, GSTM2, GSTM4, GSTP1, HAAO, HACD1, HACD2, HACD3, HACD4, HAO1, HOGA1, HPGDS, HSD17B10, HSD17B12, HSD17B4, HSD17B8, HSD3B7, HTD2, IDO1, KMO, KYNU, LIAS,
LIPC, LIPG, LIPT2, LPL, LTA4H, MCAT, ME3, MGST3, MIF, MLYCD, MRI1, MTHFD1, MTHFD2, MTHFR, MTR, MTRR, NAGS, NAIP, NANP, NANS, NDUFAB1, NIT2, NLRC4, NOXRED1, OAT,
OLAH, OSBP, OSBPL1A, OSBPL2, OSBPL3, OSBPL6, OSBPL7, OSBPL9, OTC, OXSM, PAH, PARK7, PCBD1, PCK2, PECR, PER2, PHGDH, PKLR, PKM, PLA2G10, PLA2G1B, PLA2G4A, PLA2G5, PNLIP, PNLIPRP1,
PNLIPRP2, PNLIPRP3, PNPLA8, PRG3, PRXL2B, PSAT1, PSPH, PTGDS, PTGES, PTGES2, PTGES3, PTGIS, PTGS1, PTGS2, PYCARD, PYCR1, PYCR2, PYCR3, RBP1, SCD, SCD5, SCP2, SDS, SEPHS1, SEPHS2,
SEPSECS, SHMT1, SHMT2, SIGMAR1, SLC27A2, SLC27A5, SRR, SUCLA2, TBXAS1, TECR, TECRL, TMEM135, UGDH, UPB1, UROS, VDAC1, XBP1

GO term: carboxylic acid biosynthetic process
The chemical reactions and pathways resulting in the formation of carboxylic acids, any organic acid containing one or more carboxyl (-COOH) groups.
Identifier: GO:0046394
Synonyms: carboxylic acid anabolism; carboxylic acid biosynthesis; carboxylic acid formation; carboxylic acid synthesis
Parent terms: is a carboxylic acid metabolic process; is a small molecule biosynthetic process
Child terms with annotated genes: sulfur amino acid biosynthetic process (11); UDP-glucuronate biosynthetic process (1); alanine biosynthetic process (1); uroporphyrinogen III biosynthetic process (2); serine family amino acid biosynthetic process (11); aromatic amino acid biosynthetic process (2); branched-chain amino acid biosynthetic process (2); oxylipin biosynthetic process (2); carnosine biosynthetic process (1); dicarboxylic acid biosynthetic process (14); N-acetylneuraminate biosynthetic process (3); icosanoid biosynthetic process (49); monocarboxylic acid biosynthetic process (159); proteinogenic amino acid biosynthetic process (46); non-proteinogenic amino acid biosynthetic process (10)
